Organism: Drosophila melanogaster
Source: Alliance of Genome Resources disease annotations
Evidence codes: IEA electronic annotation

Associated genes (1):
- toy (twin of eyeless): implicated via orthology, IEA based on PAX6 (Hsa), Pax6 (Mmu)

Disease: aniridia 1
An aniridia that has material basis in heterozygous mutation in the PAX6 gene on chromosome 11p13. Additional ocular anomalies are also common.
Identifier: DOID:0070532
Synonyms: AN1; cataracts, congenital, with late-onset corneal dystrophy
Parent terms: is a autosomal dominant disease; is a aniridia; is a corneal dystrophy; is a cataract
